IMP cyclohydrolase activity
Candida tropicalis MYA-3404, Gene Ontology annotations

Catalysis of the reaction: IMP + H2O = 5-formamido-1-(5-phosphoribosyl)imidazole-4-carboxamide.

Identifier: GO:0003937
Parent terms: is a cyclohydrolase activity
Aspect: molecular function
Evidence codes: IEA electronic annotation

Genes annotated directly (1):
- ADE17 (bifunctional phosphoribosylaminoimidazolecarboxamide formyltransferase/IMP cyclohydrolase): enables, IEA
